Pancreatic Insufficiency
Homo sapiens, DisGeNET, all sources

UMLS: C0030293
Class: Disease or Syndrome

Score 0.1 to 0.3 (1):
CFTR

Score below 0.1, mostly text-mined (20):
- SCT (secretin)
- CELA3B (chymotrypsin like elastase 3B)
- ADRB2 (adrenoceptor beta 2)
- ALB (albumin)
- CEL (carboxyl ester lipase)
- CELA1 (chymotrypsin like elastase 1)
- GSTP1 (glutathione S-transferase pi 1)
- MLN (motilin)
- OGG1 (8-oxoguanine DNA glycosylase)
- REG1A (regenerating family member 1 alpha)
- CCL21 (C-C motif chemokine ligand 21)
- SPINK1 (serine peptidase inhibitor Kazal type 1)
- TXNRD1 (thioredoxin reductase 1)
- XRCC1 (X-ray repair cross complementing 1)
- HSD17B6 (hydroxysteroid 17-beta dehydrogenase 6)
- CELA3A (chymotrypsin like elastase 3A)
- SLC9A6 (solute carrier family 9 member A6)
- KCNIP4 (potassium voltage-gated channel interacting protein 4)
- MUC16 (mucin 16, cell surface associated)
- PLF (Pulmonary function)
